Set: Natriuretic Peptide, Brain
Species: Homo sapiens
Database: Harmonizome dataset dbGAP Gene-Trait Associations
Description: disease cluster belonging to disease group neurological (Genetic Association Database)
Set type: trait
Association: gene-trait associations curated from genetic association studies
Measurement: genetic association by data aggregation from genome-wide association and other genetic association studies

Genes (18):
- CLCN6 (Cl-/H+ antiporter 6)
- ITGBL1 (integrin subunit beta like 1)
- DISC1 (DISC1 scaffold protein)
- ST18 (ST18 C2H2C-type zinc finger transcription factor)
- EFNB2 (ephrin B2)
- NAALADL2 (N-acetylated alpha-linked acidic dipeptidase like 2)
- SUGT1P4-STRA6LP-CCDC180 (SUGT1P4-STRA6LP-CCDC180 readthrough)
- IGL (immunoglobulin lambda locus)
- MYRIP (myosin VIIA and Rab interacting protein)
- NFIA (nuclear factor I A)
- KAT6B (lysine acetyltransferase 6B)
- KCNIP4 (potassium voltage-gated channel interacting protein 4)
- KALRN (kalirin RhoGEF kinase)
- NBN (nibrin)
- NCAM1 (neural cell adhesion molecule 1)
- CHRM3 (cholinergic receptor muscarinic 3)
- ELAPOR1 (endosome-lysosome associated apoptosis and autophagy regulator 1)
- DECR1 (2,4-dienoyl-CoA reductase 1)
